# actomyosin contractile ring assembly (GO:0000915)

Organism: Mus musculus
Source: miEAA, GO Annotations indirect mature

microRNAs (12):
mmu-miR-362-3p, mmu-miR-466f-3p, mmu-miR-466o-3p, mmu-miR-344e-3p, mmu-miR-692, mmu-miR-466i-3p, mmu-miR-466l-3p, mmu-miR-377-3p, mmu-miR-329-3p, mmu-miR-410-3p, mmu-miR-466m-3p, mmu-miR-344d-3p
